# viral translational termination-reinitiation

Organism: Macaca mulatta
Source: Gene Ontology annotations
Aspect: biological process
Evidence codes: IEA electronic annotation

A process which occurs as part of viral mRNA translation which allows expression of a downstream open reading frame (ORF) in a dicistronic mRNA. In this process, ribosomes translate the upstream ORF but following termination, a proportion of 40S subunits remain tethered to the mRNA and go on to re-initiate translation at the start codon of the downstream ORF.

Genes annotated directly: involved in, IEA (5):
EIF3B, EIF3D, EIF3G, EIF3L, EIF3A

Identifier: GO:0075525
Synonyms: termination reinitiation involved in viral translation; viral translation involving termination re-initiation; viral translation involving termination-reinitiation; viral translation involving translational stop-start
Parent terms: is a viral process; part of viral translation
